Disease: Polycythemia
Species: Homo sapiens
Database: Comparative Toxicogenomics Database
Identifier: MESH:D011086

Marker or mechanism genes (6):
- EPOR (erythropoietin receptor): PMID 16484586
- GH1 (growth hormone 1): PMID 15161484
- HBA1 (hemoglobin subunit alpha 1): PMID 1634355
- HBB (hemoglobin subunit beta): PMID 1117598, 7161106
- JAK2 (Janus kinase 2): PMID 17267906
- SLC30A10 (solute carrier family 30 member 10): PMID 22926781
